GO term: siRNA processing
Species: Homo sapiens
Database: Gene Ontology annotations
Description: A process leading to the generation of a functional small interfering RNA (siRNA). Includes the cleavage of double-stranded RNA to form small interfering RNA molecules (siRNAs) of 21-23 nucleotides. May also include amplification of the siRNA by RNA-directed RNA polymerase.
Identifier: GO:0030422
Synonyms: chromatin silencing by small RNA, production of guide RNAs; chromatin silencing by small RNA, production of siRNA; production of guide RNAs involved in chromatin silencing by small RNA; production of guide RNAs involved in RNA interference; production of siRNA involved in chromatin silencing by small RNA; production of siRNA involved in post-transcriptional gene silencing by RNA
Parent terms: is a regulatory ncRNA processing
Aspect: biological process
Evidence codes: IBA biological aspect of ancestor; IDA direct assay; IEA electronic annotation; IMP mutant phenotype; TAS traceable author statement

Genes annotated directly (8):
- TARBP2 (TARBP2 subunit of RISC loading complex): involved in, IDA PMID:15973356; IDA PMID:17452327; IDA PMID:23661684; IBA; 1 more
- TERT (telomerase reverse transcriptase): involved in, IDA (has input RNAcentral:URS000075C8FA_9606) PMID:19701182; IDA PMID:19701182
- PRKRA (protein activator of interferon induced protein kinase EIF2AK2): involved in, IDA PMID:17452327; IBA; IEA
- RMRP (RNA component of mitochondrial RNA processing endoribonuclease): involved in, IDA PMID:19701182
- HENMT1 (HEN methyltransferase 1): involved in, IBA
- TSNAX (translin associated factor X): involved in, IDA PMID:21552258
- DICER1 (dicer 1, ribonuclease III): involved in, IDA PMID:15973356; IDA PMID:17452327; IMP (has input RNAcentral:URS000075C8FA_9606) PMID:19701182; IDA PMID:23661684; 3 more
- TSN (translin): involved in, IDA PMID:21552258

Complexes and other annotated entities (3):
- C3PO endoribonuclease complex: involved in, IDA PMID:21552258
- TERT-RMRP complex: involved in, IDA PMID:19701182
- RISC-loading complex, TARBP2 variant: involved in, IDA PMID:23661684
